Mycosis fungoides
Homo sapiens, Enrichr library Rare Diseases GeneRIF ARCHS4 Predictions

Set type: genes associated with a disease
Resource: https://www.ncbi.nlm.nih.gov/gene/about-generif

Genes (200):
PILRA, DPEP2, ARHGAP27, RHOG, ADGRE2, NCKAP1L, CD53, HLA-B, STX11, APBB1IP, PRKCD, CDC42SE1, NCF1, DOCK8, NADK, SELPLG, IL4R, MYO9B, CYTH4, HLA-C, OSCAR, GMIP, TFEB, MAN2B1, CCDC88B,
EHBP1L1, ZDHHC18, XPO6, AOAH, IL17RA, CFP, PLEKHO2, KLF13, ICAM3, HLA-A, MYD88, PLCB2, PSTPIP1, FPR1, PIK3R5, HLA-E, CD3E, PPP1R18, GPSM3, GRK2, FMNL1, LITAF, ELF4, LILRA6, BTN3A1,
GRK6, LRCH4, MPEG1, TNFRSF1B, JAML, TRIM25, STAT5B, TRIM22, JAK3, ITGAX, MOB3A, AKNA, NLRC5, IL10RA, VASP, NCF1C, CD48, CTSS, ARHGAP4, MX2, TLR8, RPS6KA1, PTK2B, NFKB1, TNFRSF14,
EVI2B, OAS2, NFAM1, NOD2, GNAI2, RELB, TYMP, MYO1F, APOBR, NCF4, SIRPB1, NCF2, SH3BP1, LGALS9, RIN3, NINJ1, DOCK2, LCP2, WIPF1, R3HDM4, PPM1M, ITGAL, CYTH1, RAC2, AP5B1,
SBNO2, CSF2RB, EHD1, STAT6, RASSF5, STXBP2, ISG20, PTPN6, ETS1, SASH3, TYK2, SIPA1, LRRC25, PIK3CD, FGR, EFHD2, LAPTM5, CD4, SPI1, SHKBP1, IL16, AQP9, ARHGAP25, RGS14, DOK3,
MGAT1, HCK, TAP1, ADAM8, ARHGEF1, NFKB2, IL6R, MCL1, FGD3, TMC6, SMAP2, ADGRE5, PSD4, PRKCH, HELZ2, RNF149, PTAFR, RNF166, ALOX5, TMC8, CYTIP, ARHGAP45, CSK, THEMIS2, DEF6,
ZC3H12A, LYN, TNIP1, MYO1G, TLR2, ARHGAP30, PARP10, STK4, TBC1D10C, RUNX3, GBP2, LCP1, CEACAM3, IRF1, COTL1, SUN2, RASAL3, RNF19B, LSP1, SIGLEC9, LILRB2, TGFB1, IRF9, ABTB1, ARHGAP9,
TAGAP, VSIR, ARAP1, PTPRC, LILRB3, DENND1C, ELL, WAS, SECTM1, C5AR1, TNFAIP8, STK10, CORO1A, TCIRG1, HCLS1, N4BP1, IKZF1, ARRB2, ADCY7, TNFAIP2, TRAF1, NCF1B, NBEAL2, BCL3, VAV1
